# TCF21 (transcription factor 21)

Organism: Homo sapiens
Source: ChEA3 tissue library, pancreas
Content: genes co-expressed with the factor in samples of this tissue

Co-expressed genes (300):
EEF1GP7, PRELID3BP8, RPS17P14, RPL36P18, RP11-767C4.1, PCNAP1, RPL31P40, LDHAL6DP, MTND4P8, MARK2P12, RPL32P35, TYRP1, AWAT2, LUM, FAT1P1, OR1AA1P, RP11-672A2.7, CTD-2517O10.5, RP11-557C9.1, RP11-72K17.1, MTND6P17, KB-1562D12.3, CYP46A4P, RP11-277J24.1, HAND1,
MESTP3, SOHLH1, RP11-224O19.4, SHISA3, OR6C65, RP11-707G14.8, CCDC3, OR13F1, OR10G4, RP11-478B11.2, DCN, RP13-644M16.2, B3GNTL1P1, RP11-406H23.5, RP11-231N9.1, RHOXF1P2, CTC-498M16.3, OPN1MW2, MRPL42P6, RP11-72I2.1, RP11-781P14.3, RPS6P7, RP11-320N7.1, TEX46, RP11-69M1.1,
ECI2, RPS7P12, RP11-746P2.6, TPI1, CTD-2049O17.1, PRPSAP2, COX6CP3, RPS3P1, RP11-717A5.1, RPS3AP14, RPL39P6, CTB-20D2.1, RPS3AP15, RP1-37N7.5, COPS8, CTD-2540L5.9, MARCHF3, RP11-151G12.2, FEZ1, RP11-62H7.2, DEFB135, TXNL1, PTCD2, GOLGA7, IGFBP3,
CTD-2336H13.1, RP11-21M7.2, RP13-147D17.1, GET1, PBDC1, TMEM69, FSHR, HARS1, AP005242.1, CLIC4P1, RPSAP40, HIBCH, BET1, OR10G9, UBE2L3, TMEM177, SFR1, TMPOP2, OLFML1, DNAAF2, PRDM6, RSPO2, UBE2V2, PPIL4, ALOX15,
DHRS7B, AC117947.1, HCN1, FSD1, TRIM55, GTF2E2, ATP6V1G1P3, UROD, TPRG1, RP11-296O14.2, TMEM35A, PROK1, HCRTR2, RP11-807H22.5, AC021876.4, CFAP299, RP11-629F19.1, TRBV12-4, NUDT10, C14orf119, DRC11, COPS3, PDHA1, PPIL3, TIGAR,
RP4-799G3.1, MTND5P9, RP11-144C15.2, TIMM22, RPL26P3, RPSAP23, GLMN, UBE2E2, ATP5PO, RP11-379B18.1, RP11-114H23.3, AK5, DLX5, VDAC3, FKBP3, CDC123, RP11-305O4.2, C19orf67, MAP1LC3P, SUMO1, ADPRM, TMEM220, SFT2D1, MPHOSPH6, TTLL1,
DARS1, RP4-570O12.2, RIDA, PCMT1, PLPP1, CH507-42P11.1, CLDN11, CDK5, DUSP11, SRGN, BEX3, TIMM17A, TRBV13, DPH6, FKBP7, PSMB5, SNAI2, MRPL47, HAUS1, RP4-687K1.2, LDHA, MRPS17, FAM32A, MRPL22, SCO1,
MRPL32, SNX7, SOSTDC1, CDKL3, SDHAF3, PRAC1, SMYD3, SRPX, APIP, RP11-235G24.2, CCNH, FXN, CYP4Z1, KB-1592A4.16, SNRPD1, AC023271.1, NDUFB5, MED7, MRPS9, SRRM1P2, TMEM11, NDUFA3P3, VCF2, EXTL2, AMZ2,
FAM216A, RPS26P11, CEP41, COMMD10, CNIH4, HDAC8, SSBP1, RBMX2P1, TMEM237, LIAS, ASF1A, SPTSSA, PFDN1, RP11-49K24.5, PHAX, ERCC8, TOR1A, RP11-640N20.6, NUP42, AUH, PDHB, TAF9, OR5A1, TIMMDC1, VPS25,
ERGIC2, NUDCD2, RPL26L1, ALDH7A1, CNEP1R1, RP11-368J22.2, LL22NC03-80A10.6, CCDC177, PSMA2, RP11-168A11.4, AK4P3, DNAJC19, HHIP, CNIH1, CEP19, DHRS4, PDCL3, RSPRY1, AP000304.12, ATG12, MRPL40, EXOSC3, DUSP12, CCDC74BP1, KRABD4,
CIMIP2A, RP11-500M8.7, PDZD11, APOO, CRYZL1, MRPL50, FTLP5, PIERCE1, DDR2, TPPP2, TMEM230, MRPL36, MAGOHB, ATP1B3, RPL7AP3, RPL19P21, RMND1, FARS2, GTF2H2B, CCDC190, GCSH, OPN1MW, TPI1P1, SERTM2, AK6,
PSMA5, APOA5, COMMD1, NIFK, EXOSC8, RSPO4, RPL31P1, BPHL, PDE1A, ADI1, NIP7, TFB1M, LRRC74BNL, ABCC2, DRG1, ZNF232, MRPL51, NDUFB11, RBBP7, RAD51C, KYAT3, RP11-123M21.2, MTX2, MALSU1, PSMG1
